Organism: Homo sapiens
Source: miEAA, miRTarBase mature

microRNAs (3):
- hsa-miR-193b-3p
- hsa-miR-383-3p
- hsa-miR-484

microRNA set: PRPF31
